Organism: Homo sapiens
Source: miEAA, miRTarBase mature

microRNAs (8):
hsa-miR-1324 hsa-miR-192-5p hsa-miR-215-5p hsa-miR-218-1-3p hsa-miR-26b-5p hsa-miR-4756-3p hsa-miR-659-3p hsa-miR-7977

microRNA set: CCDC15
